# PMC6547541-13059 2019 1713 MOESM2 ESM.xlsx-PageRank UP-Unnamed 26

Organism: Homo sapiens
Source: Enrichr library Rummagene signatures
Set type: gene sets mined from supplementary tables of open-access papers
Resource: https://rummagene.com/

Labelled up (69):
NR6A1, RPS6KA5, NGF, SSBP4, PHGDH, TAF9, PHF1, PSMC2, TMSB4X, LGALS9, MAP2K5, PF4, POU2F3, NPM1, NUP93, PRKD1, NCK2, PSMB5, NKX2-2, PTGIS, LGALS9C, SOX12, POLR2I, RAB26, FZD8,
TRIM6, NR0B1, MEIS3P2, PAX6, SNAI2, INS, STK40, LGALS9B, PIK3R2, TLE2, SLC38A3, TWIST1, PRKACA, YBX1, SLIT3, SRF, MAPK8IP1, USP2, SSBP3, MEIS3P1, TXK, TEAD3, EAPP, MEF2C, ZFP36L2,
NPAS3, MYT1, PF4V1, RORB, RGMA, TCF21, LARP1, TCF7, NDUFA13, SUSD4, PSME1, INSM1, TLR4, TCEAL1, FOXP2, NEUROD1, NDN, MEIS3, LDB2

Study: PMC6547541
